GO term: myelination
Species: Canis lupus familiaris
Database: Gene Ontology annotations
Description: The process in which myelin sheaths are formed and maintained around neurons. Oligodendrocytes in the brain and spinal cord and Schwann cells in the peripheral nervous system wrap axons with compact layers of their plasma membrane. Adjacent myelin segments are separated by a non-myelinated stretch of axon called a node of Ranvier.
Identifier: GO:0042552
Parent terms: is a axon ensheathment
Child terms with annotated genes: central nervous system myelination (10); myelination in peripheral nervous system (9); myelin assembly (5); myelin maintenance (10)
Aspect: biological process
Evidence codes: IBA biological aspect of ancestor; IEA electronic annotation

Genes annotated directly: involved in, IBA; IEA (7):
MAL, MARVELD3, MBP, MALL, CMTM8, MPZ, MAL2

Genes annotated directly: involved in, IEA (17):
ADGRG6, BCAS1, EIF2B2, EIF2B5, ERBB3, HRAS, MAP2K1, MAPK1, MARVELD1, OLIG2, PLLP, RAF1, SELENOI, SLC8A3, SOS1, TMEM163, ZNF24

Further genes annotated to more specific terms (23):
PLEC, ABCD2, CD9, PRX, DAG1, MIOS, CLU, SOX10, B4GALT5, PALS1, LGI4, PMP22, GPM6B, PLP1, MYRF, CADM4, NDRG1, TENM4, MYOC, DEGS1, FA2H, PI4KA, ABCD1
